RANBP9
Homo sapiens, miEAA, miRTarBase mature

microRNAs (3):
- hsa-miR-101-3p
- hsa-miR-196a-5p
- hsa-miR-591
